Disease: milk allergy
Species: Rattus norvegicus
Database: Alliance of Genome Resources disease annotations
Description: A food allergy that results in adverse immune reaction to one or more of the proteins in cow's milk and/or the milk of other animals, which are normally harmless to the non-allergic individual.
Identifier: DOID:4376
Synonyms: milk allergic reaction; milk allergies; Milk Hypersensitivities; milk hypersensitivity
Parent terms: is a food allergy
Evidence codes: IEA electronic annotation

Associated genes (1):
- Il13 (interleukin 13): implicated via orthology, IEA based on IL13 (Hsa)
